Organism: Homo sapiens
Source: miEAA, GO Annotations indirect mature

microRNAs (7):
- hsa-let-7c-5p
- hsa-miR-106a-5p
- hsa-miR-194-5p
- hsa-miR-19a-3p
- hsa-miR-34a-5p
- hsa-miR-503-3p
- hsa-miR-98-5p

microRNA set: interleukin-10 receptor binding (GO:0005141)
